Gene set: Regulation of Actin Cytoskeleton Organization (GO:0032956)
Species: Homo sapiens
Database: Enrichr library GO Biological Process 2026
Set type: genes annotated to a Gene Ontology biological process
Resource: http://www.geneontology.org/

Genes (106):
- HRAS (HRas proto-oncogene, GTPase)
- ARHGEF19 (Rho guanine nucleotide exchange factor 19)
- CDK10 (cyclin dependent kinase 10)
- BAIAP2L1 (BAR/IMD domain containing adaptor protein 2 like 1)
- RHOBTB1 (Rho related BTB domain containing 1)
- GPM6B (glycoprotein M6B)
- PDGFA (platelet derived growth factor subunit A)
- TAOK1 (TAO kinase 1)
- NGEF (neuronal guanine nucleotide exchange factor)
- PAK3 (p21 (RAC1) activated kinase 3)
- ABL2 (ABL proto-oncogene 2, non-receptor tyrosine kinase)
- C9orf72 (C9orf72-SMCR8 complex subunit)
- PEAK3 (PEAK family member 3)
- ABL1 (ABL proto-oncogene 1, non-receptor tyrosine kinase)
- EFNA5 (ephrin A5)
- PDGFRB (platelet derived growth factor receptor beta)
- EZR (ezrin)
- HAX1 (HCLS1 associated protein X-1)
- ARAP3 (ArfGAP with RhoGAP domain, ankyrin repeat and PH domain 3)
- MYO3A (myosin IIIA)
- NEB (nebulin)
- ROCK2 (Rho associated coiled-coil containing protein kinase 2)
- FSCN1 (fascin actin-bundling protein 1)
- MLST8 (MTOR associated protein MLST8)
- SLC4A2 (solute carrier family 4 member 2)
- HRG (histidine rich glycoprotein)
- CAPN10 (calpain 10)
- TAOK2 (TAO kinase 2)
- DVL2 (dishevelled segment polarity protein 2)
- ODAM (odontogenic, ameloblast associated)
- BST1 (bone marrow stromal cell antigen 1)
- DMTN (dematin actin binding protein)
- IQGAP2 (IQ motif containing GTPase activating protein 2)
- ARAP1 (ArfGAP with RhoGAP domain, ankyrin repeat and PH domain 1)
- DAPK3 (death associated protein kinase 3)
- RICTOR (RPTOR independent companion of MTOR complex 2)
- ARAP2 (ArfGAP with RhoGAP domain, ankyrin repeat and PH domain 2)
- TESK1 (testis associated actin remodelling kinase 1)
- RND1 (Rho family GTPase 1)
- CDC42 (cell division cycle 42)
- ARHGAP44 (Rho GTPase activating protein 44)
- TWF2 (twinfilin actin binding protein 2)
- CELSR1 (cadherin EGF LAG seven-pass G-type receptor 1)
- DVL3 (dishevelled segment polarity protein 3)
- IQGAP1 (IQ motif containing GTPase activating protein 1)
- ARHGEF16 (Rho guanine nucleotide exchange factor 16)
- ARHGEF15 (Rho guanine nucleotide exchange factor 15)
- NEDD9 (neural precursor cell expressed, developmentally down-regulated 9)
- ARHGAP35 (Rho GTPase activating protein 35)
- CSF3 (colony stimulating factor 3)
- ARHGAP18 (Rho GTPase activating protein 18)
- ARHGEF5 (Rho guanine nucleotide exchange factor 5)
- OR2A4 (olfactory receptor family 2 subfamily A member 4)
- ARHGAP17 (Rho GTPase activating protein 17)
- CORO2B (coronin 2B)
- F11R (F11 receptor)
- HIP1R (huntingtin interacting protein 1 related)
- RHOA (ras homolog family member A)
- FAM107A (family with sequence similarity 107 member A)
- RHOF (ras homolog family member F, filopodia associated)
- LRP1 (LDL receptor related protein 1)
- PAK1 (p21 (RAC1) activated kinase 1)
- LOC107987545 (olfactory receptor 2A7)
- RHOQ (ras homolog family member Q)
- SH3BP1 (SH3 domain binding protein 1)
- RAPGEF3 (Rap guanine nucleotide exchange factor 3)
- DAAM2 (dishevelled associated activator of morphogenesis 2)
- FZD10 (frizzled class receptor 10)
- ARHGEF26 (Rho guanine nucleotide exchange factor 26)
- PIK3CA (phosphatidylinositol-4,5-bisphosphate 3-kinase catalytic subunit alpha)
- PDGFRA (platelet derived growth factor receptor alpha)
- BCAS3 (BCAS3 microtubule associated cell migration factor)
- MTOR (mechanistic target of rapamycin kinase)
- EPS8 (EGFR pathway substrate 8, signaling adaptor)
- CIT (citron rho-interacting serine/threonine kinase)
- ESAM (endothelial cell adhesion molecule)
- ROCK1 (Rho associated coiled-coil containing protein kinase 1)
- RAC1 (Rac family small GTPase 1)
- BST2 (bone marrow stromal cell antigen 2)
- RAC2 (Rac family small GTPase 2)
- PRKCD (protein kinase C delta)
- EPHA3 (EPH receptor A3)
- HCK (HCK proto-oncogene, Src family tyrosine kinase)
- PTK2B (protein tyrosine kinase 2 beta)
- RAC3 (Rac family small GTPase 3)
- CCDC88A (coiled-coil and HOOK domain protein 88A)
- GRHL3 (grainyhead like transcription factor 3)
- MYO3B (myosin IIIB)
- INPPL1 (inositol polyphosphate phosphatase like 1)
- RHOBTB2 (Rho related BTB domain containing 2)
- XIRP2 (xin actin binding repeat containing 2)
- CORO1A (coronin 1A)
- CRK (CRK proto-oncogene, adaptor protein)
- RND2 (Rho family GTPase 2)
- CSF1R (colony stimulating factor 1 receptor)
- NAA20 (N-alpha-acetyltransferase 20, NatB catalytic subunit)
- RHOG (ras homolog family member G)
- TRPM2 (transient receptor potential cation channel subfamily M member 2)
- SMIM22 (small integral membrane protein 22)
- CLASP2 (cytoplasmic linker associated protein 2)
- RND3 (Rho family GTPase 3)
- RHOC (ras homolog family member C)
- RALA (RAS like proto-oncogene A)
- BAIAP2 (BAR/IMD domain containing adaptor protein 2)
- PRKCE (protein kinase C epsilon)
- SIGLEC15 (sialic acid binding Ig like lectin 15)
